GO term: lysosomal protein catabolic process
Species: Danio rerio
Database: Gene Ontology annotations
Description: Any cellular protein catabolic process that takes place in a lysosome.
Identifier: GO:1905146
Synonyms: cellular protein breakdown in lysosome; cellular protein catabolic process in lysosome; cellular protein catabolism in lysosome; cellular protein degradation in lysosome; lysosomal protein catabolism; lysosomal protein degradation
Parent terms: is a protein catabolic process in the vacuole
Aspect: biological process
Evidence codes: IBA biological aspect of ancestor; IMP mutant phenotype; ISS sequence or structural similarity

Genes annotated directly (3):
- rbm47 (RNA binding motif protein 47): acts upstream of or within positive effect, IMP PMID:32859727
- smurf2 (SMAD specific E3 ubiquitin protein ligase 2): involved in, ISS
- tpp1 (tripeptidyl peptidase I): involved in, IBA
